Gene group: Alpha arrestins (ARRDC)
Species: Homo sapiens
Database: HGNC gene groups
Description: Alpha-arrestins have highly conserved PPxY motifs, which allow binding to WW domains in proteins such as ubiquitin ligases. Several α-arrestins play prominent roles in the regulation of metabolism. References: PMID:22520962.
Identifier: HGNC group 1311
Parent terms: subgroup of Arrestins (ARR)

Members (6):
- ARRDC1 (arrestin domain containing 1)
- ARRDC2 (arrestin domain containing 2)
- ARRDC3 (arrestin domain containing 3)
- ARRDC4 (arrestin domain containing 4)
- ARRDC5 (arrestin domain containing 5)
- TXNIP (thioredoxin interacting protein)
